acetylcholine:proton antiporter activity
Mus musculus, Gene Ontology annotations

Enables the transfer of a solute or solutes from one side of a membrane to the other according to the reaction: H+(out) + acetylcholine(in) = H+(in) + acetylcholine(out).

Identifier: GO:0005278
Synonyms: acetylcholine:hydrogen antiporter activity
Parent terms: is a acetylcholine transmembrane transporter activity; is a proton transmembrane transporter activity; is a antiporter activity
Aspect: molecular function
Evidence codes: IBA biological aspect of ancestor; ISO sequence orthology; ISS sequence or structural similarity

Genes annotated directly (1):
- Slc18a3 (solute carrier family 18 (vesicular monoamine), member 3): enables, ISS; IBA; ISO
